Organism: Caenorhabditis elegans
Source: WormEnrichr library GO Biological Process 2018
Set type: genes annotated to a Gene Ontology biological process

Genes (17):
- C48D1.1 (Zer-1-like leucine-rich repeats region domain-containing protein)
- zeel-1 (TIR domain-containing protein)
- gadr-6 (Protein zer-1 homolog)
- ubc-18 (Ubiquitin-conjugating enzyme E2 ubc-18)
- gadr-2 (Leucine-rich repeat-containing protein)
- gadr-3 (Gastrulation-defective protein 3)
- Y55F3C.9 (ATP synthase subunit alpha;Leucine Rich Repeat family protein)
- dcn-1 (Defective in cullin neddylation protein 1)
- gadr-4 (uncharacterized protein)
- C50F2.1 (pseudo)
- Y39A1A.17 (Leucine rich repeat protein)
- Y9C9A.13 (uncharacterized protein)
- F44E5.2 (Zer-1-like leucine-rich repeats region domain-containing protein)
- gadr-5 (TIR domain-containing protein)
- zer-1 (Zyg eleven-related protein 1)
- zyg-11 (Early embryogenesis protein zyg-11)
- K05C4.9 (Protein zyg-11 homolog B)

Gene set: regulation of ubiquitin-protein transferase activity (GO:0051438)
